Organism: Mus musculus
Source: Alliance of Genome Resources curated wild-type expression
Aspect: anatomical structure

Genes expressed here (79):
- Col6a1 (collagen, type VI, alpha 1): (TS23, RNA in situ); (TS20, RNA in situ)
- Vim (vimentin): (TS21, RNA in situ) PMID:14595844
- Tcf21 (transcription factor 21): (TS21, RNA in situ) PMID:14595844
- Ano1 (anoctamin 1, calcium activated chloride channel): (TS23, RNA in situ)
- Rspo1 (R-spondin 1): (TS20, RNA in situ) PMID:17041600; (TS22, RNA in situ) PMID:17041600
- Ska1 (spindle and kinetochore associated complex subunit 1): (TS21, RNA in situ)
- Mmp2 (matrix metallopeptidase 2): (TS21, RNA in situ) PMID:11880357
- Tpm3 (tropomyosin 3, gamma): (TS21, RNA in situ) PMID:14595844
- Tshz3 (teashirt zinc finger family member 3): (TS21, RNA in situ)
- Macrod2 (mono-ADP ribosylhydrolase 2): (TS21, RNA in situ)
- Spry2 (sprouty RTK signaling antagonist 2): (TS21, RNA in situ)
- Pdgfra (platelet derived growth factor receptor, alpha polypeptide): (TS21, immunohistochemistry) PMID:22496664; (TS21, RNA in situ)
- Dkk1 (dickkopf WNT signaling pathway inhibitor 1): (TS21, RNA in situ); (TS20, RNA in situ) PMID:21654186
- Mest (mesoderm specific transcript): (TS21, RNA in situ) PMID:14595844
- Wrn (Werner syndrome RecQ like helicase): (TS21, RNA in situ) PMID:14595844
- Lims1 (LIM and senescent cell antigen-like domains 1): (TS20, RNA in situ)
- Unc5cl (unc-5 family C-terminal like): (TS21, RNA in situ)
- Sae1 (SUMO1 activating enzyme subunit 1): (TS20, RNA in situ)
- Nphp1 (nephronophthisis 1 (juvenile) homolog (human)): (TS21, RNA in situ)
- Gata4 (GATA binding protein 4): (TS20, immunohistochemistry) PMID:21385577; (TS22, RNA in situ) PMID:8455608; 1 more
- Cdh4 (cadherin 4): (TS23, RNA in situ)
- Aadac (arylacetamide deacetylase): (TS21, RNA in situ)
- Cyp51 (cytochrome P450, family 51): (TS20, RNA in situ)
- Sh3bgrl (SH3-binding domain glutamic acid-rich protein like): (TS20, RNA in situ)
- Vldlr (very low density lipoprotein receptor): (TS21, RNA in situ)
- Mir124a-2 (microRNA 124a-2): (TS21, RNA in situ) PMID:23946534
- Gja1 (gap junction protein, alpha 1): (TS23, RNA in situ)
- Igfbp2 (insulin-like growth factor binding protein 2): (TS21, RNA in situ)
- Myh11 (myosin, heavy polypeptide 11, smooth muscle): (TS23, RNA in situ)
- Krt18 (keratin 18): (TS20, immunohistochemistry) PMID:9810706
- Rbms2 (RNA binding motif, single stranded interacting protein 2): (TS20, RNA in situ)
- Cep83 (centrosomal protein 83): (TS21, RNA in situ)
- Edf1 (endothelial differentiation-related factor 1): (TS21, RNA in situ)
- Usp39 (ubiquitin specific peptidase 39): (TS20, RNA in situ)
- Ccne2 (cyclin E2): (TS21, RNA in situ)
- Gnaq (guanine nucleotide binding protein, alpha q polypeptide): (TS21, RNA in situ) PMID:14595844
- Myo15b (myosin XVB): (TS21, RNA in situ)
- Ykt6 (YKT6 v-SNARE homolog (S. cerevisiae)): (TS21, RNA in situ) PMID:14595844
- Chchd2 (coiled-coil-helix-coiled-coil-helix domain containing 2): (TS21, RNA in situ) PMID:14595844
- Arx (aristaless related homeobox): (TS20, immunohistochemistry) PMID:12379852; (TS22, immunohistochemistry) PMID:12379852
- Hmga2 (high mobility group AT-hook 2): (TS21, RNA in situ) PMID:14595844
- Col18a1 (collagen, type XVIII, alpha 1): (TS23, RNA in situ)
- Meg3 (maternally expressed 3): (TS21, RNA in situ)
- Bacc1 (BPTF associated chromatin complex component 1): (TS21, RNA in situ)
- Mynn (myoneurin): (TS21, RNA in situ)
- Tgfbr3 (transforming growth factor, beta receptor III): (TS21, immunohistochemistry) PMID:18236212
- Emilin1 (elastin microfibril interfacer 1): (TS21, RNA in situ)
- Gng2 (guanine nucleotide binding protein (G protein), gamma 2): (TS21, RNA in situ)
- Tgfb1i1 (transforming growth factor beta 1 induced transcript 1): (TS21, RNA in situ)
- Elavl1 (ELAV like RNA binding protein 1): (TS21, RNA in situ)
- Man1a2 (mannosidase, alpha, class 1A, member 2): (TS21, RNA in situ)
- Ddr2 (discoidin domain receptor family, member 2): (TS21, RNA in situ)
- Mfap4 (microfibrillar-associated protein 4): (TS20, RNA in situ)
- Hax1 (HCLS1 associated X-1): (TS21, RNA in situ) PMID:14595844
- Limd2 (LIM domain containing 2): (TS20, RNA in situ)
- Col3a1 (collagen, type III, alpha 1): (TS21, RNA in situ)
- Slc3a1 (solute carrier family 3, member 1): (TS21, RNA in situ)
- Igfbp7 (insulin-like growth factor binding protein 7): (TS21, RNA in situ)
- Poldip2 (polymerase (DNA-directed), delta interacting protein 2): (TS20, RNA in situ)
- Sfrp2 (secreted frizzled-related protein 2): (TS22, RNA in situ) PMID:16700072; (TS21, RNA in situ) PMID:16700072
- Fus (fused in sarcoma): (TS20, RNA in situ)
- Krt8 (keratin 8): (TS20, immunohistochemistry) PMID:9810706
- Ndufa11 (NADH:ubiquinone oxidoreductase subunit A11): (TS21, RNA in situ)
- Prickle2 (prickle planar cell polarity protein 2): (TS21, RNA in situ)
- Snrnp70 (small nuclear ribonucleoprotein 70 (U1)): (TS20, RNA in situ)
- Mir124a-1 (microRNA 124a-1): (TS21, RNA in situ) PMID:23946534
- Col5a2 (collagen, type V, alpha 2): (TS20, RNA in situ)
- Arl1 (ADP-ribosylation factor-like 1): (TS20, RNA in situ)
- Nuf2 (NUF2, NDC80 kinetochore complex component): (TS20, RNA in situ)
- Rarres2 (retinoic acid receptor responder (tazarotene induced) 2): (TS22, RNA in situ)
- Lhx9 (LIM homeobox protein 9): (TS21, RNA in situ) PMID:10706291
- Tcn2 (transcobalamin 2): (TS21, RNA in situ)
- Lrrc40 (leucine rich repeat containing 40): (TS20, RNA in situ)
- Hpgd (hydroxyprostaglandin dehydrogenase 15 (NAD)): (TS21, RNA in situ)
- Ltbp1 (latent transforming growth factor beta binding protein 1): (TS21, RNA in situ); (TS23, RNA in situ)
- Mir124a-3 (microRNA 124a-3): (TS21, RNA in situ) PMID:23946534
- Cdh3 (cadherin 3): (TS20, immunohistochemistry) PMID:8955792; (TS22, immunohistochemistry) PMID:8955792
- Id1 (inhibitor of DNA binding 1, HLH protein): (TS21, RNA in situ)
- Riok2 (RIO kinase 2): (TS20, RNA in situ)

Structure: coelomic epithelium of testis
Identifier: EMAPA:17973
Parent terms: is a coelomic epithelium of reproductive system; is a male reproductive system epithelium; is a testis epithelium
